Organism: Homo sapiens
Source: CellMarker 2.0
Tissue: Blood
Condition: Underlying hematologic malignancy

Marker genes (1):
- CD45RA: experiment (PMID 30262565)

Cell type: Terminally differentiated effector memory CD4+ T cell, Blood, Underlying hematologic malignancy
Papers: T-cell receptor-α repertoire of CD8+ T cells following allogeneic stem cell transplantation using next-generation sequencing. Haematologica 2019 (PMID 30262565)
